Organism: Homo sapiens
Source: DSigDB
Evidence: approved drug, PubChem bioassay activity

Targets (8):
- AHR (aryl hydrocarbon receptor): Potency 6.6824 uM; AhR Potency (uM) 12.3481 uM; Potency 13.3332 uM; AhR Potency (uM) 19.5704 uM
- AR (androgen receptor): Potency 2.1314 uM; Potency 8.4127 uM; Potency 21.3138 uM; Ratio Potency (uM) 21.3138 uM
- CYP19A1 (cytochrome P450 family 19 subfamily A member 1): Potency 5.9557 uM; Potency 29.8493 uM
- ESR1 (estrogen receptor 1): Potency 2.3914 uM; Ratio Potency (uM) 3.37801 uM; ER Potency (uM) 6.43084 uM; Potency 6.6824 uM
- NR3C1 (nuclear receptor subfamily 3 group C member 1)
- SLC18A2 (solute carrier family 18 member A2)
- TDP1 (tyrosyl-DNA phosphodiesterase 1): Potency 1.0593 uM; Potency 1.1886 uM; Potency 14.9631 uM
- VDR (vitamin D receptor): Potency 35.4813 uM

Compound: DESERPIDINE
